# NLRP6 inflammasome complex

Organism: Canis lupus familiaris
Source: Gene Ontology annotations
Aspect: cellular component
Evidence codes: IEA electronic annotation

An inflammasome complex that consists of NLRP6, PYCARD/ASC and caspase-1 or caspase-4/caspase-11.

Genes annotated directly (2):
- PYCARD (PYD and CARD domain containing): part of, IEA
- NLRP6 (NLR family pyrin domain containing 6): part of, IEA

Identifier: GO:0140738
Parent terms: is a canonical inflammasome complex
